Organism: Mus musculus
Source: miEAA, GO Annotations indirect mature

microRNAs (23):
- mmu-miR-125b-5p
- mmu-miR-1929-5p
- mmu-miR-146a-3p
- mmu-miR-146a-5p
- mmu-miR-199b-3p
- mmu-miR-380-3p
- mmu-miR-34a-3p
- mmu-miR-133a-5p
- mmu-miR-34b-5p
- mmu-miR-124-5p
- mmu-miR-30c-5p
- mmu-miR-15a-5p
- mmu-miR-139-5p
- mmu-miR-124-3p
- mmu-miR-146b-5p
- mmu-miR-30a-5p
- mmu-miR-181a-5p
- mmu-miR-16-5p
- mmu-miR-1958
- mmu-miR-26a-5p
- mmu-miR-34a-5p
- mmu-miR-34c-5p
- mmu-miR-451a

microRNA set: Notch signaling involved in heart development (GO:0061314)
